Organism: Homo sapiens
Source: Harmonizome dataset WikiPathways Pathways 2024
Set type: pathway
Association: protein-pathway associations from curated pathways
Measurement: association by literature curation

Genes (7):
PGD, G6PD, TKT, TALDO1, RPE, RPIA, PGLS

Gene set: Pentose phosphate metabolism
Link: https://www.wikipathways.org/pathways/WP134.html
